Organism: Mus musculus
Source: miEAA, miRWalk GO mature

microRNAs (35):
- mmu-let-7b-5p
- mmu-miR-103-3p
- mmu-miR-107-3p
- mmu-miR-122-5p
- mmu-miR-124-3p
- mmu-miR-136-5p
- mmu-miR-149-5p
- mmu-miR-150-5p
- mmu-miR-15a-5p
- mmu-miR-16-5p
- mmu-miR-17-5p
- mmu-miR-181a-5p
- mmu-miR-190a-5p
- mmu-miR-19b-3p
- mmu-miR-1a-3p
- mmu-miR-200a-3p
- mmu-miR-205-5p
- mmu-miR-223-3p
- mmu-miR-24-3p
- mmu-miR-26a-5p
- mmu-miR-297a-5p
- mmu-miR-301b-3p
- mmu-miR-30a-5p
- mmu-miR-30e-5p
- mmu-miR-31-5p
- mmu-miR-324-3p
- mmu-miR-340-5p
- mmu-miR-34b-5p
- mmu-miR-362-5p
- mmu-miR-425-5p
- mmu-miR-541-5p
- mmu-miR-665-3p
- mmu-miR-758-3p
- mmu-miR-7b-5p
- mmu-miR-9-5p

microRNA set: GO0016323 basolateral plasma membrane
